DNA recombination
Candida parapsilosis CDC317, Gene Ontology annotations

Any process in which a new genotype is formed by reassortment of genes resulting in gene combinations different from those that were present in the parents. In eukaryotes genetic recombination can occur by chromosome assortment, intrachromosomal recombination, or nonreciprocal interchromosomal recombination. Interchromosomal recombination occurs by crossing over. In bacteria it may occur by genetic transformation, conjugation, transduction, or F-duction.

Identifier: GO:0006310
Parent terms: is a DNA metabolic process
Child terms with annotated genes: recombinational repair (12); DNA strand displacement (1); mitotic recombination (8); homologous recombination (20); DNA strand invasion (3); mitochondrion DNA recombination (1)
Aspect: biological process
Evidence codes: IEA electronic annotation

Genes annotated directly: acts upstream of or within, IEA (8):
RFA2, RFA1, RAD52, SGS1, LIG4, RAD54, CPAR2_803660, RAD59

Further genes annotated to more specific terms (27):
- MSH3 (mismatch repair protein)
- RAD10 (Rad10p)
- TOP2 (DNA topoisomerase 2)
- CDC28 (cyclin-dependent serine/threonine-protein kinase)
- RAD1 (ssDNA endodeoxyribonuclease)
- SPO11 (Spo11p)
- CPAR2_406290 (serine/threonine protein kinase)
- CPAR2_603660 (uncharacterized protein)
- MGM101 (Mgm101p)
- TEL1 (DNA-binding protein kinase)
- RAD51 (recombinase)
- CPAR2_102620 (uncharacterized protein)
- SKP1 (SCF ubiquitin ligase subunit)
- RAD50 (MRX complex DNA-binding subunit)
- MRE11 (MRX complex nuclease subunit)
- MCM6 (MCM DNA helicase complex subunit)
- POL1 (DNA-directed DNA polymerase alpha catalytic subunit)
- CPAR2_204410 (uncharacterized protein)
- DLH1 (recombinase)
- MPH1 (3'-5' DNA helicase)
- MMS21 (SUMO ligase)
- MSH2 (mismatch repair ATPase)
- YBL053 (Ybl053p)
- CPAR2_101090 (uncharacterized protein)
- CPAR2_405610 (DNA helicase)
- CPAR2_402350 (translocase)
- SMC5 (DNA repair ATPase)
